Organism: Rattus norvegicus
Source: Rat Genome Database disease ontology annotations
Evidence codes: ISO sequence orthology

Genes annotated directly (2):
- Kif1a (kinesin family member 1A): ISO from ClinVar PMID:21820098
- Retreg1 (reticulophagy regulator 1): ISO from CTD; ISO from ClinVar PMID:19838196

Further genes annotated to more specific terms (2):
- Scn9a (sodium voltage-gated channel alpha subunit 9)
- Wnk1 (WNK lysine deficient protein kinase 1)

Disease: hereditary sensory and autonomic neuropathy type 2
A hereditary sensory and autonomic neuropathy characterized by progressive, primarily distal reduced sensation to pain, temperature, and touch with congenital to juvenile onset, autosomal recessive inheritance, and variable, limited autonomic and muscular dysfunction. Loss of sensation commonly results in Charcot joints, unnoticed lacerations, acral mutilations, and osteomyelitis.
Identifier: DOID:0070161
Synonyms: hereditary sensory and autonomic neuropathy, type II; hereditary sensory neuropathy type 2; hereditary sensory neuropathy, type II; HSAN 2; HSAN2; HSAN II
Parent terms: is a hereditary sensory and autonomic neuropathy; is a autosomal recessive disease
Child terms with annotated genes: hereditary sensory neuropathy type 2C (1); hereditary sensory and autonomic neuropathy type 2B (1); hereditary sensory and autonomic neuropathy type 2A (4)
